# Atrial Fibrillation

Organism: Homo sapiens
Source: Comparative Toxicogenomics Database

Marker or mechanism genes (156):
- AGT: PMID 33746155
- IGF1R: PMID 29892015, 30061737
- AOPEP (aminopeptidase O (putative)): PMID 22544366, 29892015, 30061737
- CEP68 (centrosomal protein 68): PMID 29892015, 30061737
- KCNN3 (potassium calcium-activated channel subfamily N member 3): PMID 20173747, 30061737
- RBM20: PMID 29892015, 30061737
- TUBA8 (tubulin alpha 8): PMID 29892015, 30061737
- NPPB: PMID 15864246
- SYNE2: PMID 22544366, 29892015
- LINC00477: PMID 30061737
- ERBB4: PMID 29892015, 30061737
- OPN1SW: PMID 29892015
- GTF2I: PMID 29892015, 30061737
- ZFHX3: PMID 19597491, 19597492, 22544366, 29892015, 30061737
- PPP2R3A (protein phosphatase 2 regulatory subunit B''alpha): PMID 29892015, 30061737
- ZNF462: PMID 29892015
- USP3: PMID 29892015
- MYO18B: PMID 29892015, 30061737
- KCND3: PMID 28416822, 29892015, 30061737
- SGCA (sarcoglycan alpha): PMID 30061737
- XPO1: PMID 29892015
- ZPBP2: PMID 29892015
- KCNA5: PMID 19698954
- P2RX7: PMID 39855041
- PAK2: PMID 29892015
- KIF3C: PMID 29892015, 30061737
- MBD5: PMID 29892015
- HIP1R: PMID 29892015, 30061737
- NR3C1: PMID 30061737
- FGF5: PMID 30061737
- SLC27A6: PMID 30061737
- LRIG1: PMID 29892015
- CYP2C19: PMID 27356304
- PITX2: PMID 30061737
- C1orf185: PMID 29892015
- COG5: PMID 29892015
- KCNJ5: PMID 29892015, 30061737
- NACA: PMID 29892015, 30061737
- SOX5: PMID 20062060
- NAV2: PMID 29892015, 30061737
- THRB: PMID 29892015, 30061737
- PSMB7: PMID 29892015
- NEBL: PMID 28416822
- CUL4A (cullin 4A): PMID 29892015, 30061737
- SNRNP27: PMID 29892015
- SYNPO2L: PMID 29892015, 30061737
- SSPN: PMID 29892015, 30061737
- PRRX1: PMID 22544366
- WIPF1: PMID 30061737
- TTN-AS1: PMID 30061737
- SLIT3: PMID 29892015, 30061737
- GJA5: PMID 29892015, 30061737
- ESR2: PMID 30061737
- SOX15: PMID 30061737
- MYOT: PMID 30061737
- SIRT1: PMID 29892015
- KCNE2: PMID 15368194
- SELE: PMID 17890461
- DPF3: PMID 29892015, 30061737
- DES: PMID 20137276
- UBE4B: PMID 29892015
- GATA4: PMID 30061737
- LINC01426: PMID 30061737
- SMAD7: PMID 29892015, 30061737
- TEX41: PMID 29892015, 30061737
- MYPN: PMID 30061737
- PHLDB2: PMID 29892015
- WDR1: PMID 29892015
- MIR30B: PMID 29892015
- USP34: PMID 30061737
- EDN1: PMID 16762801
- GYPC: PMID 29892015, 30061737
- CYTH1: PMID 29892015
- CREB5: PMID 29892015, 30061737
- SCN10A: PMID 20062060, 29892015, 30061737
- RPL3L: PMID 30061737
- WNT3: PMID 30061737
- PLN: PMID 30061737
- SCN5A: PMID 20062060, 30061737
- XXYLT1: PMID 29892015, 30061737
- DNAH10: PMID 29892015
- HSPG2: PMID 30061737
- MYH7: PMID 29892015, 30061737
- ASAH1: PMID 29892015, 30061737
- LHX3: PMID 29892015, 30061737
- NUCKS1: PMID 29892015
- CAND2 (cullin associated and neddylation dissociated 2 (putative)): PMID 29892015, 30061737
- FBXO32: PMID 29892015, 30061737
- VWF: PMID 17890461
- TBX5: PMID 29892015, 30061737
- AGBL4: PMID 29892015, 30061737
- TTN: PMID 29892015, 30061737
- FBRSL1: PMID 29892015, 30061737
- REEP1: PMID 30061737
- CFL2: PMID 30061737
- IRF2BPL: PMID 30061737
- SPATS2L: PMID 29892015, 30061737
- GNB4: PMID 29892015, 30061737
- MEX3C: PMID 29892015, 30061737
- KCNN2: PMID 29892015, 30061737
- GCOM1: PMID 29892015
- SH3PXD2A: PMID 28416822
- SUN1: PMID 29892015
- XPO7: PMID 29892015, 30061737
- LRMDA: PMID 29892015, 30061737
- CALU: PMID 30061737
- CAV1: PMID 20062060, 22544366, 29892015
- LINC01142: PMID 30061737
- SCMH1: PMID 29892015, 30061737
- HERC1: PMID 30061737
- EPHA3: PMID 29892015, 30061737
- LRRC10: PMID 30061737
- SORL1: PMID 30061737
- BEST3: PMID 29892015
- WNT8A: PMID 22544366
- PHLDA1: PMID 30061737
- HAND2: PMID 28416822, 29892015, 30061737
- GOSR2 (golgi SNAP receptor complex member 2): PMID 29892015
- GOPC: PMID 29892015
- ACE: PMID 15331425
- PKP2: PMID 29892015, 30061737
- SLC35F1: PMID 29892015
- KDM1B: PMID 29892015
- ATXN1 (ataxin 1): PMID 29892015, 30061737
- CAV2: PMID 20062060
- HSF2: PMID 30061737
- PTK2: PMID 29892015, 30061737
- DGKB: PMID 29892015, 30061737
- ARNT2: PMID 30061737
- MYH6: PMID 30061737, 34515533
- RPS2: PMID 29892015
- CGA: PMID 30061737
- HCN4: PMID 22544366, 30061737
- AKAP6: PMID 29892015, 30061737
- ARMH3: PMID 29892015
- MAPT: PMID 29892015
- MYO1C: PMID 30061737
- KCNH2: PMID 29892015, 30061737
- MIR6500: PMID 30061737
- CDK6: PMID 29892015, 30061737
- UST: PMID 29892015, 30061737
- CASZ1: PMID 29892015, 30061737
- MYOCD: PMID 29892015, 30061737
- FRMD4B: PMID 29892015, 30061737
- SLC9B1: PMID 29892015, 30061737
- CAMK2D: PMID 29892015, 30061737
- TNFSF12: PMID 30061737
- MYOZ1: PMID 30061737
- NKX2-5: PMID 20062060, 29892015, 30061737
- CDKN1A: PMID 29892015
- REEP3: PMID 29892015
- NEURL1: PMID 29892015, 30061737
- CASQ2: PMID 29892015, 30061737
- ARHGAP10: PMID 29892015, 30061737
- PPFIA4: PMID 28416822, 29892015, 30061737
- MIR1-1HG: PMID 29892015

Therapeutic target genes (2):
- HTR4 (5-hydroxytryptamine receptor 4): PMID 7886817
- NOS3 (nitric oxide synthase 3): PMID 11761419

Identifier: MESH:D001281
